Set: Phenylalanine Degradation WP573
Species: Saccharomyces cerevisiae
Database: YeastEnrichr library WikiPathways 2018
Set type: genes taking part in a curated pathway

Genes (11):
SFA1, ADH3, ADH2, PDC6, ADH1, ARO10, ARO9, ADH4, ADH5, PDC5, PDC1
